regulation of protein processing
Mus musculus, Gene Ontology annotations

Any process that modulates the frequency, rate or extent of protein processing, a protein maturation process achieved by the cleavage of a peptide bond or bonds within a protein.

Identifier: GO:0070613
Synonyms: regulation of protein maturation by peptide bond cleavage
Parent terms: is a regulation of proteolysis; is a regulation of protein maturation
Regulates: regulates protein processing
Child terms with annotated genes: regulation of plasminogen activation (17); positive regulation of protein processing (30); negative regulation of protein processing (23); regulation of protein processing in phagocytic vesicle (2)
Aspect: biological process
Evidence codes: IDA direct assay; IEA electronic annotation; IGI genetic interaction; IMP mutant phenotype; ISO sequence orthology; ISS sequence or structural similarity

Genes annotated directly (13):
- Cln3 (CLN3 lysosomal/endosomal transmembrane protein, battenin): involved in, ISS; IEA; ISO
- Cwh43 (cell wall biogenesis 43 C-terminal homolog): acts upstream of or within, IMP (has input L1cam) PMID:34380733
- Ift52 (intraflagellar transport 52): acts upstream of or within, IMP (regulates protein processing; has input Gli3) PMID:15930098
- Ift88 (intraflagellar transport 88): acts upstream of or within, IMP (regulates protein processing; has input Gli3) PMID:15930098; IMP (has input Gli3) PMID:16254602
- Inpp5b (inositol polyphosphate-5-phosphatase B): acts upstream of or within, IMP PMID:11784089
- Ldlrad3 (low density lipoprotein receptor class A domain containing 3): acts upstream of or within, IDA PMID:21795536
- Notch4 (notch 4): acts upstream of or within, IDA PMID:24667410
- Prkaca (protein kinase, cAMP dependent, catalytic, alpha): acts upstream of or within, IGI with Prkar2b (has input Gli3) PMID:22007132 | involved in, IEA
- Prkacb (protein kinase, cAMP dependent, catalytic, beta): acts upstream of or within, IGI with Prkaca (has input Gli3) PMID:22007132 | involved in, IEA
- Prss37 (serine protease 37): involved in, ISS; IEA; ISO
- Rfx4 (regulatory factor X, 4 (influences HLA class II expression)): acts upstream of or within, IMP (has input Gli3) PMID:19887680
- Rnf139 (ring finger protein 139): involved in, ISO
- Rps6ka2 (ribosomal protein S6 kinase A2): acts upstream of or within, IMP PMID:16585392

Further genes annotated to more specific terms (54):
- Myh9 (myosin, heavy polypeptide 9, non-muscle)
- Anxa2 (annexin A2)
- Ctsz (cathepsin Z)
- Thbs1 (thrombospondin 1)
- Usp17le (ubiquitin specific peptidase 17-like E)
- Astl (astacin like metalloendopeptidase)
- Mmp14 (matrix metallopeptidase 14 (membrane-inserted))
- Il1r2 (interleukin 1 receptor, type II)
- S100a10 (S100 calcium binding protein A10 (calpactin))
- Serpinf2 (serine (or cysteine) peptidase inhibitor, clade F, member 2)
- Clec3b (C-type lectin domain family 3, member b)
- Ctla2a (cytotoxic T lymphocyte-associated protein 2 alpha)
- Sufu (SUFU negative regulator of hedgehog signaling)
- Gsk3b (glycogen synthase kinase 3 beta)
- Fmr1 (fragile X messenger ribonucleoprotein 1)
- Plaur (plasminogen activator, urokinase receptor)
- Serpine2 (serine (or cysteine) peptidase inhibitor, clade E, member 2)
- Mbl2 (mannose-binding lectin (protein C) 2)
- Meltf (melanotransferrin)
- Nkd2 (naked cuticle 2)
- Ppp1r15a (protein phosphatase 1, regulatory subunit 15A)
- Eno1 (enolase 1, alpha non-neuron)
- Ccbe1 (collagen and calcium binding EGF domains 1)
- Cntn2 (contactin 2)
- Plau (plasminogen activator, urokinase)
- Hpn (hepsin)
- Plat (plasminogen activator, tissue)
- F12 (coagulation factor XII (Hageman factor))
- Tnp1 (transition protein 1)
- Furin (furin, paired basic amino acid cleaving enzyme)
- Ctnnd1 (catenin delta 1)
- Angptl8 (angiopoietin-like 8)
- Snx12 (sorting nexin 12)
- Gsn (gelsolin)
- Gas1 (growth arrest specific 1)
- Tnp2 (transition protein 2)
- Bag2 (BCL2-associated athanogene 2)
- Spon1 (spondin 1, (f-spondin) extracellular matrix protein)
- Cdh1 (cadherin 1)
- Nlrc4 (NLR family, CARD domain containing 4)
- Mdm2 (MDM2 proto-oncogene)
- Lrrk2 (leucine-rich repeat kinase 2)
- Src (src proto-oncogene, non-receptor tyrosine kinase)
- Serpine1 (serine (or cysteine) peptidase inhibitor, clade E, member 1)
- Rhbdd1 (rhomboid domain containing 1)
- Chac1 (ChaC, cation transport regulator 1)
- Timm17a (translocase of inner mitochondrial membrane 17a)
- Acp4 (acid phosphatase 4)
- Tmem98 (transmembrane protein 98)
- Fuz (fuzzy planar cell polarity protein)
- Plgrkt (plasminogen receptor, C-terminal lysine transmembrane protein)
- Hpse (heparanase)
- Cpb2 (carboxypeptidase B2)
- Glg1 (golgi apparatus protein 1)
